# TG(20:2n6/20:3(5Z,8Z,11Z)/18:4(6Z,9Z,12Z,15Z))

Organism: Homo sapiens
Source: Harmonizome dataset HMDB Metabolites of Enzymes
Set type: metabolite
Association: protein-metabolite associations by manual literature curation
Measurement: association by literature curation

Genes (34):
APOA1, APOA4, APOA5, APOB, APOC3, APOE, CD36, CEL, CES1, CETP, CPT1A, CPT1B, CPT2, DGAT1, DGAT2, LIPA, LIPC, LIPE, LIPF, LIPG, LPL, MGLL, MOGAT1, MOGAT2, MOGAT3,
MTTP, P4HB, PLB1, PNLIP, PNLIPRP1, PNLIPRP2, PNPLA3, PNPLA4, SLC27A1

Link: http://www.hmdb.ca/metabolites/HMDB53427
